microRNA set: CINP
Species: Homo sapiens
Database: miEAA, miRTarBase mature

microRNAs (15):
- hsa-miR-3135b
- hsa-miR-106a-3p
- hsa-miR-454-3p
- hsa-miR-3666
- hsa-miR-3652
- hsa-miR-4430
- hsa-miR-301b-3p
- hsa-miR-130b-3p
- hsa-miR-4284
- hsa-miR-122-5p
- hsa-miR-4295
- hsa-miR-130a-3p
- hsa-miR-24-3p
- hsa-miR-301a-3p
- hsa-miR-504-3p
